Organism: Homo sapiens
Source: Enrichr library IDG Drug Targets 2022
Set type: protein targets of a drug or compound
Resource: https://drugcentral.org/

Genes (9):
- SLC22A1 (solute carrier family 22 member 1)
- SIGMAR1 (sigma receptor chaperone 1)
- OPRM1 (opioid receptor mu 1)
- OPRD1 (opioid receptor delta 1)
- MAOA (monoamine oxidase A)
- KCNH2 (potassium voltage-gated channel subfamily H member 2)
- MAOB (monoamine oxidase B)
- HRH1 (histamine receptor H1)
- OPRK1 (opioid receptor kappa 1)

Gene list: Fentanyl
